GTF3A (Homo sapiens): relations recorded in MSigDB transcription factor motif sets

GTF3A controls expression of ABCF2; ABHD1; ACSL3; ACTB; ACTL6B; ACTR1A; ACVR2B; ADAM23; ADAMTS5; ADIPOR1; ADRA2C; ADRB1; AGAP1; AKIRIN2; ALG10; ALG5; AMMECR1L; ANGPTL2; ANKRD13B; ANKRD27; ANKRD40; ANKZF1; ANP32A; APBA1; APLP1.
GTF3A controls expression of ARAP1; ARF3; ARHGAP36; ARHGAP5; ARID1A; ARL3; ARPC1A; ARTN; ASCL1; ASIC2; ASS1; ATF7IP; ATG9A; ATL2; ATP5MC2; ATP5PD; ATXN7L2; B4GALT1; BAHD1; BANP; BARX1; BCAT2; BCL11B; BCL2; BCL3.
GTF3A controls expression of BCL6; BCOR; BMT2; BORCS5; BRPF1; BSN; C1QL2; C6orf62; C6orf89; CACNA1G; CACNG2; CADM1; CALHM2; CAMK4; CAMKV; CAMTA2; CAND1; CARF; CBLL1; CBLN4; CBX6; CCDC177; CCDC71; CCDC9B; CCNG1.
GTF3A controls expression of CD248; CDC25A; CDC73; CDH24; CDK16; CDK5R1; CDK8; CDK9; CELF1; CELSR2; CEND1; CENPB; CERCAM; CGREF1; CHAT; CHD4; CHN2; CHSY1; CIC; CIRBP; CIRBP-AS1; CLASRP; CLC; CLDN5; CLOCK.
GTF3A controls expression of CNNM1; CNNM2; CNNM4; CNP; COL11A2; COL12A1; CPEB3; CPEB4; CPSF4; CRBN; CREB3; CREB3L1; CRK; CRLF1; CRTAC1; CRY1; CSRNP2; CSRP3; CTCF; CTDSP1; CTNND2; CTSA; CXXC5; CYB561D1; CYB5R1.
GTF3A controls expression of CYTH2; DAGLA; DBN1; DCAF1; DCUN1D3; DDB1; DDX5; DGCR8; DLG3; DLGAP4; DMPK; DNAI1; DNAJC7; DNMT3A; DNTTIP1; DSP; DTNB; DTWD2; DUSP15; DYNC1LI1; E2F3; E2F4; EBAG9; EDA; EFEMP2.
GTF3A controls expression of EFNB3; EGR3; EIF1; EIF4A1; EIF4G2; ELF4; EML3; EMX2; ENHO; EP300; EPC1; EPHA3; EPHB1; ERF; ESRRA; ETF1; ETV4; EXOSC8; EYA1; FAF1; FAM219A; FAM53C; FAM76A; FAM78A; FAM89B.
GTF3A controls expression of FASTK; FBRS; FBXL14; FBXL9P; FBXO11; FGD1; FGF11; FGF8; FGF9; FKBP14; FLI1; FMNL1; FNBP1; FNBP1L; FOSL2; FOXA3; FOXO1; FOXO3; FST; FXR2; FXYD1; FZD5; GABBR2; GABRA4; GALNT10.
GTF3A controls expression of GALNT14; GAS7; GATA2; GATA6; GGNBP2; GLTP; GNG8; GNL3; GORASP2; GP1BB; GPBP1; GPC4; GPR12; GPR3; GPRC5B; GRIK3; GRK5; GRK6; GRM3; GSE1; GUCY1A2; H1-0; H1-10; HAPSTR1; HCN1.
GTF3A controls expression of HCST; HDLBP; HEBP1; HEBP2; HECTD1; HEY1; HIC1; HIRA; HMGN2; HOXA1; HOXA6; HOXB2; HOXB9; HOXC10; HPN; HS3ST3B1; ICA1; IGF1R; IGF2BP1; IGF2BP3; IGFBP7; IL11; INO80D; INSM1; IQUB.
GTF3A controls expression of IRF1; IRS1; ITPKA; JADE1; JADE2; KAT7; KCNA1; KCNA6; KCNAB3; KCNB2; KCND1; KCNH2; KCNH5; KCNH8; KCNJ12; KCNK3; KCNN2; KCNQ4; KDM2A; KDM3B; KICS2; KIF3C; KLC2; KLF10; KLF13.
GTF3A controls expression of KMT2E; KTN1; KY; LBX1; LCOR; LDB1; LHX1; LHX2; LHX4; LHX6; LIMD2; LIMK2; LLGL2; LMX1A; LRFN5; LRRC36; LRRC8D; MAF; MAFB; MAGIX; MAP1B; MAP3K3; MAP3K6; MAPK6; MAPRE1.
GTF3A controls expression of MAPRE3; MAPT; MARCHF5; MARCHF6; MARCKSL1; MAST2; MAT2A; MBD3; MCU; MECOM; MED13; MED26; MEIS2; MEX3B; MGAT2; MGAT4B; MGLL; MIB1; MIR17HG; MKNK2; MLLT6; MMD; MN1; MNT; MOV10.
GTF3A controls expression of MRPL40; MSI1; MSTN; MTA2; MTCH2; MYADM; MYCN; MYH10; MYO15A; NACC1; NALF2; NAT8L; NCAPD3; NCOA2; NCOA6; NEO1; NEURL2; NFAT5; NFKBID; NFYC; NIBAN1; NIPBL; NKIRAS2; NKX2-1; NLGN3.
GTF3A controls expression of NOTCH3; NR2E1; NR2F2; NR3C1; NRF1; NRG1; NTF4; NUFIP2; NXPH3; NXPH4; NYAP1; OAZ2; OGA; ORC6; OSR2; OTUD7B; P4HA1; PABPC1; PABPC3; PABPC4; PAIP2; PAQR4; PATZ1; PAX2; PAX7.
GTF3A controls expression of PBRM1; PBX3; PCGF1; PCGF5; PCIF1; PDE5A; PDE6D; PDGFB; PDZD7; PFKFB3; PGF; PHACTR3; PHF1; PHF12; PIANP; PIAS1; PICALM; PIGO; PIP4K2B; PITPNC1; PITX3; PKN1; PLAGL2; PLCB3; PLEKHA8.
GTF3A controls expression of PLXNC1; POFUT1; POLD3; POLD4; POLH; PORCN; POU2F1; POU4F1; POU4F2; POU5F1; PPFIA1; PPM1E; PPM1J; PPME1; PPP1CA; PPP2R5A; PPP2R5E; PPP6C; PPP6R2; PRDM16; PRR7; PSMD1; PTCHD1; PTK7; PTMA.
GTF3A controls expression of PURA; PURB; RAB10; RAB22A; RAB35; RAB3IP; RAB7A; RAD21; RAP1GDS1; RAPGEFL1; RASA1; RASAL2; RASGEF1A; RASGRP2; RASIP1; RBM15B; RBM6; RCOR2; RDH10; RELB; REV3L; RFX1; RGMA; RGS8; RGS9BP.
GTF3A controls expression of RHBDF1; RIMS1; RNF220; RNF40; ROM1; RPL36AL; RPL41; RPRD2; RPS6KA3; RPS6KA4; RRAS; RRBP1; SALL1; SCUBE3; SDC1; SF1; SFRP2; SFXN2; SH3BP4; SH3BP5L; SHB; SIPA1; SIRT1; SLC12A4; SLC17A7.
GTF3A controls expression of SLC18A3; SLC25A12; SLC25A28; SLC30A3; SLC30A5; SLC35D1; SLC37A4; SLC4A1; SLC4A3; SLC6A11; SLC7A10; SLITRK5; SMAD7; SMARCD1; SMARCD2; SMG1; SMIM29; SMOX; SOBP; SOX12; SOX2; SP3; SP4; SPAST; SPATA6.
GTF3A controls expression of SPCS2; SPINK5; SPOP; SPPL3; SPRED1; SPRY2; SPTB; SPTBN4; SRRM3; SSX2IP; ST3GAL5; ST6GALNAC5; ST7; ST8SIA2; STAB1; STAG2; STARD13; STMN1; SUFU; SYMPK; SYT7; TAB2; TACC2; TBX2; TBX3.
GTF3A controls expression of TCF7; TEAD2; TENT5B; TERF2; TEX2; TFAP2C; TFAP4; TFEB; TGFB1; TGS1; TLK2; TLN1; TLNRD1; TMEM132E-DT; TMEM178A; TMEM208; TMEM25; TMEM256; TMEM59L; TMEM68; TMEM8B; TMTC2; TNFAIP8L3; TRIM24; TRIM28.
GTF3A controls expression of TRIM33; TRIM39; TRMT1; TSEN2; TSPAN2; TSPAN7; TSSK3; UBE2B; UBE2L3; UBE2S; UBL3; UBTF; UNC50; UNC79; USF1; USP48; USP49; VEGFA; VEGFB; VPS25; VPS26B; VPS35; VWCE; WAC; WDR12.
GTF3A controls expression of WDTC1; WFDC3; WNK1; WNK4; WNT1; WNT10A; WNT3; WNT5A; WNT7A; XPO5; XRCC6; YWHAQ; ZBTB7A; ZC3H10; ZDHHC14; ZDHHC2; ZFAND3; ZIC1; ZMYM2; ZNF281; ZNF335; ZNF341; ZNF362; ZNF385A; ZNF503.
GTF3A controls expression of ZNF513; ZNF576; ZNF593; ZNF644; ZNF70; ZNF703; ZNRF2; ZZZ3.